Organism: Homo sapiens
Source: miEAA, miRPathDB GO Biological process mature

microRNAs (3):
- hsa-miR-618
- hsa-miR-6514-3p
- hsa-miR-6894-3p

microRNA set: eosinophil degranulation
